# sclerotome development

Organism: Canis lupus familiaris
Source: Gene Ontology annotations
Aspect: biological process
Evidence codes: IEA electronic annotation

The progression of the sclerotome over time, from its initial formation to the mature structure. The sclerotome is the portion of the somite that will give rise to a vertebra.

Genes annotated directly (2):
- PAX1 (paired box 1): involved in, IEA
- SFRP2 (secreted frizzled related protein 2): involved in, IEA

Identifier: GO:0061056
Parent terms: is a mesenchyme development; part of somite development
